Organism: Sus scrofa
Source: Gene Ontology annotations
Aspect: biological process
Evidence codes: IBA biological aspect of ancestor

Genes annotated directly (2):
- A0A900QS94: involved in, IBA
- ABCG2A (ATP binding cassette subfamily G member 2A): involved in, IBA

GO term: sulfite export across plasma membrane
The directed movement of sulfite from inside of a cell, across the plasma membrane and into the extracellular region.
Identifier: GO:0160244
Synonyms: sulfite efflux
Parent terms: is a sulfite transmembrane transport; is a export across plasma membrane; part of detoxification of sulfite
